actomyosin
Homo sapiens, Harmonizome dataset COMPARTMENTS Text-mining Protein Localization Evidence Scores

Any complex of actin, myosin, and accessory proteins. (Gene Ontology, GO_0042641)

Set type: cellular component
Association: protein-cellular component associations from automated text-mining of biomedical literature
Measurement: association by text-mining

Genes (498):
TPM1, VCL, DNAH8, MYLK, CALD1, FN1, CDC42, PXN, RAC3, RAC1, AKT1, CALM3, CALM2, CALM1, SRC, CDH5, ARHGAP35, ROCK1, MYL12A, ZYX, TNNT2, MYLK3, SAR1A, SLC25A16, RAP2B,
ARF3, RAB1B, SRF, ROCK1P1, RHOB, MCF2, PALLD, GSN, PPP1R12A, FHOD1, TGFB1, CDH1, VASP, SDC4, ROCK2, FMN1, MSN, PAK1, MYL2, TJP1, MGAM, RND3, MYO5A, RTKN, SEBOX,
CTTN, PFN1, ACTG1, ARHGAP1, TNNI3, RDX, EZR, FSCN1, PTK2, TTN, PLEK, CRK, PFN2, STARD13, PFN4, ARHGDIA, ARHGAP18, PKN1, RAC2, OCLN, ACTB, DAAM1, MBTPS1, MPRIP, ITGB1,
ARHGEF1, ARHGEF18, ACTN4, TNS1, HRAS, MYOC, ATP11A, RND2, CCN2, PTPN11, DNM2, ACTN1, ILK, ZHX2, MAPK14, ALB, ANLN, LIMK1, MYL9, JUN, CD44, LIMK2, FSCN3, MYBPC3, ITGB8,
ITGA5, TPM2, FSCN2, CDH2, MYBPC2, BCAR1, ITGB6, ECT2, MMP2, SEPTIN5, MYO1A, SORBS2, SMAD2, ITGB4, TNC, ARHGEF5, SHROOM3, ITGB7, F2R, VAV2, DLC1, ARHGEF2, RND1, VEGFA, MRTFA,
EGFR, TMSB10, MYH11, TPM3, PAK4, ARHGAP24, RASA1, MYH2, TRIP6, DAPK3, TAGLN, ITGB3, MYH9, CTNND1, KNG1, SYNPO, ACTC1, MAPKAPK2, GRP, MICALL2, ICAM1, MYO10, PPP1R14A, SMTN, NOS3,
GNAQ, ITGB2, NEB, ARHGEF25, MAPK8, MAPK11, FGF2, MARCKS, MMP9, MYO7B, AKAP13, LIMA1, MYOCD, FLNB, FLNA, CAV1, MYO6, ARHGEF12, ARHGEF11, MARK2, TESK1, EDN1, ARHGAP31, INS, TMSB4X,
SDC2, TIAM1, NPHS1, S100A13, DIAPH3, S1PR2, TNF, MYOM2, SHROOM2, NEXN, S100A4, GMIP, ARHGAP28, CCND1, MYO18A, CNN1, PSMC6, TMOD4, SEPTIN9, ALPG, ALPL, ALPP, KANK1, ARHGEF7, ABL2,
PPP1R12B, PTPN12, RHPN1, ARHGAP29, RHOJ, MYO1B, MYO9B, MYH10, PTPRD, PCDHB3, KANK4, ITGAV, CASP3, PARD6A, PDGFB, NCK2, PLS1, FGF1, IGF1, PRRX2, ARF6, TMSB15A, AKAP12, TJP2, KANK3,
CDC42EP5, FYN, TRIP10, EVL, RHOU, LPP, GRB2, ARHGAP17, ACTN2, TMIGD2, GAS2L2, ARAP3, MMP14, HGF, TNNI1, VAV1, SOX9, ARHGDIG, ARHGAP30, CDKN1A, GIT2, PPP1R12C, CFL1, WNT5A, CRIP2,
CBL, DES, MYPN, GPR52, AMER2, PLD2, VCAM1, DNASE1, GJA1, MAP4K5, CDH11, ARHGAP9, DOCK1, PLAU, PARP1, ARHGAP11A, PRICKLE4, MYO3A, TRPM7, ESAM, CXCL12, NUDT16L1, ARHGAP22, ARAP2, TGFB2,
CHCHD2, PCDHA1, ARHGEF17, RACK1, TESK2, PDCL3, TYRO3, PF4, IQGAP1, SMAD3, SMURF1, CRIP1, FBLN7, PTPN3, SLC16A11, ACTG2, MYH6, LPAR4, ADGRF5, PPM1E, SACS, EFHD2, MMP1, TRPC1, ADAMTS8,
TNS3, AMER3, FOS, ABLIM2, CTTNBP2NL, PTPA, CNN3, KRAS, CDKN2A, GSTM3, SYNE2, GFAP, THBS1, ARHGAP6, GRK1, MAPK3, IFNG, KISS1R, SIRPA, S100A2, PTGS2, SORBS1, STK25, ARHGEF10L, COL18A1,
EDA, AK1, DVL2, CSN1S1, CLDN5, SEPTIN11, EPB41, ACTA1, SELE, MIR145, SEPTIN7, ADAM12, MYO1C, GAS2, KDR, PKLR, SYNE1, GSTA3, PI15, GAS2L1, GSTA2, GSTA4, RAPGEF3, GSTA1, RHOQ,
GIT1, RIPK4, CLMP, ABI3BP, ACAN, ITGA2, ZMYND8, CLDN7, STAT3, CELSR1, POTEI, STK4, PRP4K, CDC42EP2, CNR1, ACT, GPR4, RHOD, POTEF, FNDC3B, FERMT2, DIRAS3, FAM131C, TLK1, ITPA,
NRAS, MYO5B, MTOR, TUBA1A, CKB, RRAD, RHOA, PLXNB1, VWF, WASL, MAP2K1, FGD5, PFKM, DSTN, CORO2A, RALA, AFDN, SEMA3E, HSPB6, SEMA3A, PLD1, ANXA6, S1PR1, FHOD3, SEPTIN2,
PTCH1, SLC41A2, HECTD1, CDC42BPA, RPS6KB1, KANK2, SYNPO2, TNXA, TNXB, TNS2, MYO7A, PRKD3, BEND3, NOX4, POMC, NR1I2, MET, LPAR1, CLDN1, PTK7, ITGB5, SPRY1, FRMD6, TES, TGFB3,
ARHGAP15, PKN3, C2CD4A, ROR1, EDNRB, RAB13, PRSS58, PTPRN2, EFNA1, OPHN1, UTRN, GPR45, MYBPH, DIXDC1, CTNNB1, MYL1, PARVA, RACGAP1, C2CD4B, DOCK10, TFG, HTR1F, ALKBH4, TBX1, DECR1,
SDC1, RHPN2, FXYD5, PLG, FRMD4A, NAA25, SFTPA1, UBXN11, ARL4A, EDNRA, WASF3, PARVB, EXOC1, COL1A1, ARHGEF10, MAPK1, PAPLN, KISS1, EXOC3, PLCG1, DVL1, BMX, CDK4, EPS8, ZFP36L2,
AMOT, SOCS4, CRNN, APBB1IP, INPP5K, THY1, LGALS8, RAB10, ZEB1, SNAI1, WNT3A, PTGER1, OLFM1, NCKIPSD, SPP1, FBXL19, MCF2L, CCL2, RHOBTB1, ASAP3, GAS2L3, MICAL3, HMCN1
